mid bell stage tooth
Mus musculus, Alliance of Genome Resources curated wild-type expression

Identifier: EMAPA:36744
Parent terms: is a bell stage tooth
Aspect: anatomical structure

Genes expressed here (1):
- Nucleolin (nucleolin multifunctional protein): (TS25, RNA in situ) PMID:17562718; (TS25, immunohistochemistry) PMID:17562718
